guanine catabolic process
Xenopus tropicalis, Gene Ontology annotations

The chemical reactions and pathways resulting in the breakdown of guanine, 2-amino-6-hydroxypurine, a purine that is one of the five main bases found in nucleic acids and a component of a number of phosphorylated guanosine derivatives whose metabolic or regulatory functions are important.

Identifier: GO:0006147
Synonyms: guanine breakdown; guanine catabolism; guanine degradation
Parent terms: is a purine nucleobase catabolic process; is a guanine metabolic process
Aspect: biological process
Evidence codes: IBA biological aspect of ancestor; IEA electronic annotation

Genes annotated directly (1):
- gda (guanine deaminase): acts upstream of or within, IEA | involved in, IBA
